# ubc13-uev1a complex

Organism: Homo sapiens
Source: Harmonizome dataset COMPARTMENTS Text-mining Protein Localization Evidence Scores
Set type: cellular component
Association: protein-cellular component associations from automated text-mining of biomedical literature
Measurement: association by text-mining

A heterodimeric ubiquitin conjugating enzyme complex that catalyzes assembly of K63-linked polyubiquitin chains and is involved in NF-kappaB activation. In humans at least, the complex comprises the ubiquitin-conjugating enzyme UBC13 and ubiquitin-conjugating enzyme variant 1A (UEV1A). (Gene Ontology, GO_0035370)

Genes (26):
- UBE2N (ubiquitin conjugating enzyme E2 N)
- TIFA (TRAF interacting protein with forkhead associated domain)
- TRAF6 (TNF receptor associated factor 6)
- UBE2H (ubiquitin conjugating enzyme E2 H)
- UBE2V2 (ubiquitin conjugating enzyme E2 V2)
- UBA52 (ubiquitin A-52 residue ribosomal protein fusion product 1)
- UBE2E2 (ubiquitin conjugating enzyme E2 E2)
- PELI1 (pellino E3 ubiquitin protein ligase 1)
- ZNF274 (zinc finger protein 274)
- TRIM5 (tripartite motif containing 5)
- PRKN (parkin RBR E3 ubiquitin protein ligase)
- MAP3K7 (mitogen-activated protein kinase kinase kinase 7)
- TAB1 (TGF-beta activated kinase 1 (MAP3K7) binding protein 1)
- TRAF2 (TNF receptor associated factor 2)
- IRAK4 (interleukin 1 receptor associated kinase 4)
- MAP4K5 (mitogen-activated protein kinase kinase kinase kinase 5)
- ISG20 (interferon stimulated exonuclease gene 20)
- ISG15 (ISG15 ubiquitin like modifier)
- UBC (ubiquitin C)
- IRAK1 (interleukin 1 receptor associated kinase 1)
- RPS27A (ribosomal protein S27a)
- UBB (ubiquitin B)
- IL17A (interleukin 17A)
- RFC2 (replication factor C subunit 2)
- HSP90AA1 (heat shock protein 90 alpha family class A member 1)
- HSPA4 (heat shock protein family A (Hsp70) member 4)
